Organism: Homo sapiens
Source: ChEA3 tissue library, fibroblast
Content: genes co-expressed with the factor in samples of this tissue

Co-expressed genes (300):
RP13-483F6.2, MTCYBP2, RP11-182J1.11, RP11-241J12.1, TMEM89, ST13P4, RP11-177A2.5, CYCSP10, ZNF239, PIGFP2, VN1R82P, RP13-150K15.1, ZNF528, TREML3P, NIT1, TRBV26OR9-2, WDR4, RP11-757C15.4, SLC9A6, RP11-529G21.3, BGLAP, RP11-224O19.5, PPP1R12BP2, AC008834.2, ZSCAN26,
RP11-94P14.1, CTBP2P1, EEF1B2P3, COX7CP1, CDIN1, BOLA3P3, TAPT1, RABGAP1L, RNF19A, CERT1, DDX50P1, GPR183, ERMP1, LRRC37BP1, CTD-2576D5.2, SLK, RPL21P44, RP11-102M11.1, DNM1P34, BMPR1A, NPIPA5, UBE2CP1, SDHAP1, RPS12P31, ARL13A,
WDFY1, RP11-56H16.1, RPL21P32, RP4-635E18.9, NAP1L4P1, DUSP18, ANKRD36B, HAUS1P2, AF224669.3, TXNP6, ZNF326, STXBP3, SIGLEC16, MBNL2, AC092651.1, ZNF83, SHC4, RP11-462B18.1, MDS2, SYCP1, SPIRE2, SFXN5, MAN1A2, EID3, CH17-39B16.1,
CTB-134H23.3, PHB1P19, NOS2P3, RGS17P1, DSN1, MMS22L, CTD-2510F5.6, FBXL5, RAD17P2, SLFN12L, RP11-407P18.1, MUSK, KCNJ5-AS1, LPCAT4, POLR2J4, ASH2L, CLNS1A, IGSF6, MAGEB10, AOX2P, AC244489.1, SPN, ANXA13, SPATA33, C2orf81,
DPEP2, FTLP8, SIGLEC10, RP11-46I8.1, TRAPPC13, ANKLE1, SLC16A5, MTARC2, RP11-307A17.2, TCF23, SH2D1B, SLC18A2, HAMP, SPMIP11, MT1XP1, CEACAM22P, PAX3, VPS26C, RPSAP6, DNAAF1, RP11-115A14.1, EXOSC7, NDUFS1, CTC-281F24.3, IKZF3,
NPIPA8, ADGRD2, ZNF431, ATP8B3, TZMP1, KCNMB3, C6orf163, RP11-74M13.4, APOF, TRAPPC2B, RNF217, MCU, PDE6A, ABHD3, MRPS17P1, WDR97, SERPINA10, UBL4A, RP11-460E7.8, DCBLD1, RP11-624J6.2, METTL2A, SLC22A5, DDX25, DUSP2,
INGX, LAIR1, TGM3, PTCHD1, ACAP1, IFT20, APOOP5, MZB1, C9orf153, RP11-159D12.5, NRSN2, RP11-51F16.8, DHX36, COX4I1P2, CASP10, HAUS2, RP11-339B9.1, NLRP12, STMND1, CLNK, MEFV, RASSF6, SLC7A11, CA5A, SCNN1G,
FBXW10, PLIN5, RPS26P55, PRRG4, AC107081.1, ATG4C, FAM217B, HTN3, DAND5, VPS13A, ELMO2, NPFFR2, RP11-574M7.1, HMGXB4, RERG, SDS, FAM186A, ATG14, ZNF556, TFR2, TXK, HTN1, CTD-2568A17.1, ZNF142, SPCS2P4,
MRRF, CIMIP5, CFAP107, FAM221A, PYM1, KRT18P59, IYD, UGT2B15, PRKN, TNFRSF9, TMEM266, MTERF1, DYDC1, NIBAN3, ERCC3, PLEKHD1, ZNF383, SLC13A5, IGHVII-30-43, TMEM35B, ACOXL, RAB9B, HSPE1P10, TMEM105, SPMIP5,
EVI5, RP11-551L14.4, C5AR2, SEPSECS, TASP1, AC009967.3, RPH3A, FAM153B, LPO, TGM5, CDH12, RP11-266I3.1, SNHG33, SACK1F, SPTY2D1, GMFG, PLA2G4E, C20orf144, CTD-2542C24.2, RPS6KA5, SETP7, SYNE4, C8orf44, CLEC4M, ZFP14,
RP11-526A4.1, FER1L5, ZNF793, ZNF674, COL28A1, GYG2P1, RP11-382D8.5, ADGRF1, GGT6, ACSM2A, LINC02210, LINC03042, ZNF8, ZNF670-ZNF695, TEKT4, LRMDA, TVP23C, CHRNA6, MYLK3, ZNF136, SLC36A1, SGSM1, SAMM50, SLC52A3, FRRS1L,
ZNF773, VSIG1, GFI1B, CLRN1, SDR42E1, SPAG8, MTCO1P25, ZNF587, SYTL1, CFAP221, PCDHA9, AC073900.4, CFP, TPRXL, VAV1, ZBTB3, ZNF835, ETFDH, PCDHA10, CTCFL, GLIPR1L2, ANKRD45, XXBAC-B476C20.10, RP11-153M7.3, MRPL37P1

Transcription factor: ZNF667 (zinc finger protein 667)
